Set: egfrmutant
Species: Homo sapiens
Database: Harmonizome dataset GeneRIF Biological Term Annotations
Set type: biological term
Association: gene-biological term associations from literature-supported statements describing functions of genes
Measurement: association by literature curation

Genes (13):
HSP90AA1, ALDH1A3, HGF, FAS, DOK2, AURKA, ERBB2, PTEN, AXL, BCL2L11, EGFR, DUSP4, AKT1
